Organism: Homo sapiens
Source: miEAA, miRTarBase mature

microRNAs (2):
- hsa-miR-487b-3p
- hsa-miR-615-3p

microRNA set: NXF1
